Kinase: Hck/HCK
Species: Homo sapiens
Database: PTMsigDB
Category: kinase substrate sites curated by PhosphoSitePlus

Substrates and sites (11):
- STAT5B (signal transducer and activator of transcription 5B): Y699
- TP73 (tumor protein p73): Y28
- STAT5A (signal transducer and activator of transcription 5A): Y694
- RAPGEF1 (Rap guanine nucleotide exchange factor 1): Y504
- BCR (BCR activator of RhoGEF and GTPase): Y177
- ALOX5 (arachidonate 5-lipoxygenase): Y95; Y54; Y43
- ABL1 (ABL proto-oncogene 1, non-receptor tyrosine kinase): Y393; Y128; Y226; Y115; Y215; Y70; Y139; Y172; Y185
- ELMO1 (engulfment and cell motility 1): Y216; Y18; Y720; Y395; Y511
- ADAM15 (ADAM metallopeptidase domain 15): Y715
- TBK1 (TANK binding kinase 1): Y354; Y394
- HCK (HCK proto-oncogene, Src family tyrosine kinase): Y411; Y522
